Phenotype: abdominal 2 basiconical sensillum dbd
Species: Drosophila melanogaster
Database: FlyBase phenotype annotations (phenotypic class, or the anatomical structure affected)

Genes whose perturbation gives this phenotype (1):
- spdo (sanpodo): spdo<K433> PMID:9550717; spdo<G104> PMID:9550717
